Organism: Homo sapiens
Source: DSigDB
Evidence: PubChem bioassay activity

Targets (44):
- TRA (T cell receptor alpha locus)
- NCOA1 (nuclear receptor coactivator 1)
- CTDSP1 (CTD small phosphatase 1)
- MCL1 (MCL1 apoptosis regulator, BCL2 family member): IC50 4.34544 uM
- NCF1 (neutrophil cytosolic factor 1): Absolute IC50 0.39 uM
- BAZ2B (bromodomain adjacent to zinc finger domain 2B): Potency 3.9811 uM
- NCOA2 (nuclear receptor coactivator 2)
- PADI4 (peptidyl arginine deiminase 4)
- SENP8 (SUMO peptidase family member, NEDD8 specific)
- GRK2 (G protein-coupled receptor kinase 2)
- SIX1 (SIX homeobox 1)
- PPARG (peroxisome proliferator activated receptor gamma)
- GLS (glutaminase): Potency 7.9433 uM
- PAFAH1B3 (platelet activating factor acetylhydrolase 1b catalytic subunit 3)
- PTPN5 (protein tyrosine phosphatase non-receptor type 5)
- POLB (DNA polymerase beta): Potency 2.8184 uM
- PABPC1 (poly(A) binding protein cytoplasmic 1)
- POLH (DNA polymerase eta): Potency 8.9125 uM; Potency 21.3313 uM
- PLA2G7 (phospholipase A2 group VII)
- POLI (DNA polymerase iota): Potency 18.8876 uM; Potency 39.8107 uM
- FEN1 (flap structure-specific endonuclease 1): Potency 35.4813 uM; Potency 42.5615 uM
- IL1B (interleukin 1 beta)
- DNMT1 (DNA methyltransferase 1)
- MLLT3 (MLLT3 super elongation complex subunit)
- LYPLA1 (lysophospholipase 1)
- HPGD (15-hydroxyprostaglandin dehydrogenase): Potency 12.5893 uM
- EIF4G1 (eukaryotic translation initiation factor 4 gamma 1): Absolute IC50 25.6529 uM
- WRN (WRN RecQ like helicase): Potency 31.6228 uM
- POLK (DNA polymerase kappa): Potency 3.3587 uM; Potency 28.1838 uM
- LYPLA2 (lysophospholipase 2)
- PPME1 (protein phosphatase methylesterase 1)
- EHMT2 (euchromatic histone lysine methyltransferase 2): Potency 7.0795 uM
- BCL2L1 (BCL2 like 1)
- RBBP8 (RB binding protein 8, endonuclease)
- NPY2R (neuropeptide Y receptor Y2)
- NCOA3 (nuclear receptor coactivator 3)
- PAFAH2 (platelet activating factor acetylhydrolase 2)
- XIAP (X-linked inhibitor of apoptosis): IC50 0.313 uM
- NR0B1 (nuclear receptor subfamily 0 group B member 1)
- PREPL (prolyl endopeptidase like)
- NPY1R (neuropeptide Y receptor Y1)
- PAFAH1B2 (platelet activating factor acetylhydrolase 1b catalytic subunit 2)
- GSTO1 (glutathione S-transferase omega 1)
- BLM (BLM RecQ like helicase): Potency 14.1254 uM

Compound: 1-AMINO-4-HYDROXYANTHRAQUINONE
